# GO0042416 dopamine biosynthetic process

Organism: Rattus norvegicus
Source: miEAA, miRWalk GO mature

microRNAs (1):
rno-let-7d-5p
